Organism: Rattus norvegicus
Source: Alliance of Genome Resources disease annotations
Evidence codes: IEA electronic annotation

Associated genes (3):
- Ak9 (adenylate kinase 9): implicated via orthology, IEA based on Ak9 (Mmu)
- Cfap43 (cilia and flagella associated protein 43): implicated via orthology, IEA based on Cfap43 (Mmu)
- Cwh43 (cell wall biogenesis 43 C-terminal homolog): implicated via orthology, IEA based on Cwh43 (Mmu)

Disease: normal pressure hydrocephalus
A communicating hydrocephalus characterized by normal cerebrospinal fluid pressure, gait instability, cognitive decline, and impaired bladder control. Onset is usually in late adulthood.
Identifier: DOID:1572
Synonyms: Hakim's syndrome; Hakim syndrome; low pressure hydrocephalus; NPH; NPH (normal pressure hydrocephalus)
Parent terms: is a hydrocephalus; is a communicating hydrocephalus
Child terms with annotated genes: normal pressure hydrocephalus 1 (1)
